# Anomalies of pupillary function

Organism: Homo sapiens
Source: Enrichr library PheWeb 2019
Set type: genes mapped to variants associated with a trait
Resource: http://pheweb.sph.umich.edu/

Genes (16):
- IARS1 (isoleucyl-tRNA synthetase 1)
- CDH8 (cadherin 8)
- ZNF486 (zinc finger protein 486)
- THAP12 (THAP domain containing 12)
- ADGRG1 (adhesion G protein-coupled receptor G1)
- DLGAP1 (DLG associated protein 1)
- AHI1 (Abelson helper integration site 1)
- CTNNA2 (catenin alpha 2)
- SLITRK1 (SLIT and NTRK like family member 1)
- TENM3 (teneurin transmembrane protein 3)
- RAI14 (retinoic acid induced 14)
- ARL4C (ARF like GTPase 4C)
- TMEM170B (transmembrane protein 170B)
- TRPC4 (transient receptor potential cation channel subfamily C member 4)
- DPP10 (dipeptidyl peptidase like 10)
- MCM10 (minichromosome maintenance 10 replication initiation factor)
